Gene list: abca8
Species: Homo sapiens
Database: Harmonizome dataset GeneRIF Biological Term Annotations
Description: ATP-binding cassette, sub-family A (ABC1), member 8. The membrane-associated protein encoded by this gene is a member of the superfamily of ATP-binding cassette (ABC) transporters. ABC proteins transport various molecules across extra- and intracellular membranes. ABC genes are divided into seven distinct subfamilies (ABC1, MDR/TAP, MRP, ALD, OABP, GCN20, White). This protein is a member of the ABC1 subfamily. Members of the ABC1 subfamily comprise the only major ABC subfamily found exclusively in multicellular eukaryotes. The encoded protein may regulate lipid metabolism and be involved in the formation and maintenance of myelin. Alternative splicing results in multiple transcript variants. [provided by RefSeq, Jan 2014] (NCBI Entrez Gene Database, 10351)
Set type: biological term
Association: gene-biological term associations from literature-supported statements describing functions of genes
Measurement: association by literature curation

Genes (7):
ABCG2, ABCB1, SLC1A3, ABCA2, ABCA8, SLC1A2, SLC2A1
